Organism: Homo sapiens
Source: Enrichr library Rare Diseases GeneRIF ARCHS4 Predictions
Set type: genes associated with a disease
Resource: https://www.ncbi.nlm.nih.gov/gene/about-generif

Genes (200):
CHD4, TMPO, CEP55, MELK, SF3B3, ANAPC1, HNRNPU, MCM7, IPO7, CANX, UBR4, NOP9, RCC1, RRM2, CCNB1, FOXM1, MDC1, SRSF1, TOP2A, HASPIN, PSMD2, SNRNP200, SUPT6H, PRC1, HMMR,
CDCA2, CCT3, ATAD2, CDC20, STIP1, ICE1, HDLBP, NONO, PIP5K1A, NUP205, BUB1, SMG5, SENP3, NUP188, POP1, SMARCD1, PKM, CCNT1, PLK1, EIF3B, HNRNPUL1, H2AX, HUWE1, HSPA9, HNRNPL,
WDR26, CCNF, CKAP5, IPO5, TFDP1, TWNK, TASOR2, POLA1, BLTP2, MCM4, CCAR2, KIF20A, ASPM, AHCY, PRRC2A, WDR5, HCFC1, ASCC3, HDGF, ANKRD52, KIF11, MYBL2, PES1, CCNA2, CDK2,
KHSRP, NDC1, XPOT, ANLN, RAD21, CCT6A, ARCN1, MASTL, EIF4H, USP5, RCC2, ILF3, CTDSP2, NCAPH, CCT2, INCENP, PLK4, SHMT2, KPNB1, TRIP12, ENTR1, RBM12, NUP153, FKBP4, PRKDC,
EIF4G1, SPAG5, RP11-611O2.3, DHX9, KIFC1, XPO1, HNRNPA3, HEATR1, NACC1, RRP1B, SMC1A, NCAPG2, NEMP1, CDCA5, TRIM28, MCM3, LRRC59, SMC4, GCN1, CSE1L, CLTC, ECT2, FEN1, YBX1, IQGAP3,
MKI67, ARHGAP11A, ETF1, MCM2, CCT5, PTPN11, KDM5C, DHX15, LARP1, USP1, HJURP, MRPS30, NUF2, U2AF2, NSD2, PA2G4, RRM1, SACK1D, SP1, TOPBP1, LRPPRC, CNOT1, KIF22, NCAPG, NUSAP1,
TACC3, EIF4B, KIF4A, CAD, GTF3C1, OS9, UBA2, CDCA8, KIF2C, TRRAP, KDM3B, RAD23B, ALYREF, DEPDC1, LMNB1, CARM1, SSRP1, LMNB2, ZFP91, PRPF8, E2F1, XRCC5, CAPRIN1, PRPF19, PTBP1,
IARS2, XPO7, GSPT1, TICRR, FANCI, NAA50, NCAPD2, BUB1B, RFWD3, GANAB, ESPL1, PARP1, SERBP1, SYNCRIP, DDX3X, DDB1, CIT, KIF23, TPX2, TRAV22, NUP98, NCAPD3, TCF19, SHCBP1, CCT7

Set: Chromosome 12 ring
